Organism: Gallus gallus
Source: Gene Ontology annotations
Aspect: molecular function
Evidence codes: IEA electronic annotation

Genes annotated directly (1):
- PIGZ (phosphatidylinositol glycan anchor biosynthesis class Z): enables, IEA

GO term: dol-P-Man:Man(3)GlcN-acyl-PI alpha-1,2-mannosyltransferase activity
Catalysis of the transfer of an alpha-D-mannosyl residue from dolichol-P-mannose to Man(3)-GlcN-acyl-PI, forming an alpha-(1->2)-D-mannosyl-D-mannose linkage. This transfers a fourth mannose to the GPI precursor, which is only present in some organisms/cell types.
Identifier: GO:0120565
Synonyms: glycosylphosphatidylinositol-mannosyltransferase IV activity; GPI-MT-IV activity
Parent terms: is a alpha-1,2-mannosyltransferase activity; is a GPI mannosyltransferase activity
